Organism: Homo sapiens
Source: Harmonizome
disease gene evidence scores by manual literature curation

ARG1 (hyperargininemia; An urea cycle disorder that involves arginase deficiency resulting in elevated levels of plasma arginine. (Human Disease Ontology, DOID_9278))
F2 (prothrombin deficiency; OMIM mapping confirmed by DO. [SN]. (Human Disease Ontology, DOID_2235))
PEX7, PHYH (refsum disease; OMIM mapping confirmed by DO. [SN]. (Human Disease Ontology, DOID_10582))
AASS (hyperlysinemia; An amino acid metabolic disorder that involves an abnormal increase of lysine in the blood. (Human Disease Ontology, DOID_9274))
CFI (complement deficiency; A primary immunodeficiency disease that is the result in a mutation of a gene encoding one of the thirty complement system proteins, produced predominantly in liver, which function to defend against infection and produce inflammation. (Human Disease Ontology, DOID_626))
SEPTIN9 (plexopathy)
CDKN1C, IGF2 (beckwith-wiedemann syndrome; A syndrome characterized by overgrowth (macrosomia), an increased risk of childhood cancer and congenital malformations. (Human Disease Ontology, DOID_5572))
GP1BA, GP1BB, GP9 (bernard-soulier syndrome; OMIM mapping confirmed by DO. [SN]. (Human Disease Ontology, DOID_2217))
JAG1, NOTCH2 (alagille syndrome; A liver disease that is characterized by an accumulation of bile in the liver resulting from a reducted number of liver small bile ducts. (Human Disease Ontology, DOID_9245))
WT1 (denys-drash syndrome; An autosomal dominant disease that is characterized by the association of diffuse mesangial sclerosis (DMS), male pseudohermaphroditism with a 46,XY karyotype, and nephroblastoma that derives_from an abnormality in the WT1 gene (Wilms' tumor suppressor gene). (Human Disease Ontology, DOID_3764))
CYP27A1 (xanthomatosis; A lipid storage disease that is characterized by the desposition of yellowish cholesterol-rich material in tendons or other body parts. (Human Disease Ontology, DOID_3345))
CYP27A1 (cerebrotendinous xanthomatosis; A xanthomatosis that is characterized by a deficiency in the production of the bile acid, chenodeoxycholic acid that has_material_basis_in autosomal recessive inheritance and results in cholestanol deposition in the brain and other tissues and with elevated levels of cholesterol in plasma. (Human Disease Ontology, DOID_4810))
ARX (partington syndrome)
CHM (choroideremia; OMIM mapping confirmed by DO. [SN]. (Human Disease Ontology, DOID_9821))
HAL (histidinemia; A histidine metabolism disease that involves a deficiency of the enzyme histidase. (Human Disease Ontology, DOID_0060168))
PQBP1 (renpenning syndrome; An intellectual disability that is characterized by small head size (microcephaly), long narrow face, short stature, small testes, and intellectual deficit which follows X-linked inheritance and presents most often in males. (Human Disease Ontology, DOID_0060179))
ABCA1, ANGPTL3, APOB, LCAT, MTTP, PCSK9 (hypolipoproteinemia)
AGA (aspartylglucosaminuria; OMIM mapping confirmed by DO. [SN]. (Human Disease Ontology, DOID_0050461))
CASK, FLNA, MED12, UPF3B (fg syndrome; An X-linked disease characterized by retardation, hyperactivity, hypotonia, broad thumbs, big first toes and a characteristic facial appearance including macrocephaly and has an X-linked recessive inheritance pattern. (Human Disease Ontology, DOID_14711))
CTNND2 (cri-du-chat syndrome; OMIM mapping confirmed by DO. [SN]. (Human Disease Ontology, DOID_12580))
FLCN (birt-hogg-dube syndrome; OMIM mapping confirmed by DO. [SN]. (Human Disease Ontology, DOID_0050676))
HLA-B, HLA-DPB1, ITPKC (vasculitis; A vascular disease that is characterized by inflammation of the blood vessels. (Human Disease Ontology, DOID_865))
LCT, MCM6 (lactose intolerance; OMIM mapping confirmed by DO. [SN]. (Human Disease Ontology, DOID_10604))
STAT3 (job's syndrome; OMIM mapping confirmed by DO. [SN]. (Human Disease Ontology, DOID_3261))
COL2A1 (osteochondrosis; An ischemic bone disease that results_in necrosis followed by regrowth in children and teens located_in bone. (Human Disease Ontology, DOID_8125))
MCEE, MMAA, MMAB, MMADHC, MMUT (methylmalonic acidemia; An organic acidemia that involves an accumulation of methylmalonic acid in the blood. (Human Disease Ontology, DOID_14749))
CACNA1S, CACNA2D1, RYR1 (malignant hyperthermia; A genetic disease that is characterized by a drastic and uncontrolled increase in skeletal muscle oxidative metabolism, which overwhelms the body's capacity to supply oxygen, remove carbon dioxide, and regulate body temperature. (Human Disease Ontology, DOID_8545))
BIN1, DNM2 (centronuclear myopathy; A myopathy characterized by abnormally located nuclei in skeletal muscle cells. The nuclei are located in the center of the cell, instead of their normal location at the periphery. (Human Disease Ontology, DOID_14717))
RB1 (retinal cancer)
ASL (argininosuccinic aciduria; An amino acid metabolic disorder that involves the accumulation of argininosuccinic acid (ASA) in the blood and urine. (Human Disease Ontology, DOID_14755))

Collection: DISEASES Curated Gene-Disease Association Evidence Scores
